BT549
Homo sapiens, Harmonizome dataset CCLE Cell Line Gene Mutation Profiles

Set type: cell line
Association: gene-cell line associations by mutation of gene in cell line
Measurement: gene mutation by hybrid capture sequencing

Genes (96):
NPR1 MAP3K14 PDE4DIP DDR2 HSPA1B RBPJ CHD8 PTPRT FLNC MAML3 IL21R BCL2L1 MAML2 CLTC TIAM1 NEK10 RPS6KL1 NCAPD3 NFIA CTBP2 LAMA1 BUB1B RECQL4 KIAA1549 CHD1
ETV1 BTG1 CASP4 TLK1 PRKCZ ILK MAPKBP1 DLC1 PSKH2 LMNB1 MECOM EPO SUFU STRADA VPS13B PMS1 CASP10 STK25 CSF1R LEMD1 MAML1 CDK14 ERN2 COL3A1 CACNA1F
CNTN6 EPHA8 FN1 FGFR3 ITPR2 FLI1 KLK7 DACH1 MSH3 TTN TGFB2 FMN2 MLLT3 AKAP9 NCAM1 CREB3L2 ITIH6 PAX3 GRIA3 AKAP12 ROBO2 CEP43 STK31 NCOA3 ELN
PTPRD NR1H2 ALPK2 TNK2 VEGFC TRIM33 DOCK3 NEK3 MUTYH ADAM28 CLTCL1 TRIM42 NCOA4 AURKC SMURF1 ASPH TTBK1 PRKDC TMEM123 MYT1 COQ8A
